GO term: lipid transfer activity
Species: Danio rerio
Database: Gene Ontology annotations
Description: Removes a lipid from a membrane or a monolayer lipid particle, transports it through the aqueous phase while protected in a hydrophobic pocket, and brings it to an acceptor membrane or lipid particle. This results in intermembrane transfer of lipids.
Identifier: GO:0120013
Synonyms: intermembrane lipid transfer activity
Parent terms: is a transporter activity; is a lipid carrier activity
Child terms with annotated genes: phosphatidylinositol transfer activity (8); phospholipid transfer activity (10); sterol transfer activity (10); sphingolipid transfer activity (7)
Aspect: molecular function
Evidence codes: IBA biological aspect of ancestor; IEA electronic annotation

Genes annotated directly (2):
- cideb (cell death inducing DFFA like effector b): enables, IBA
- ttpa (tocopherol (alpha) transfer protein): enables, IBA

Genes annotated directly: enables, IEA (10):
cptp gltpa gltpb gltpd2a gltpd2b osbpl3a osbpl3b osbpl6 osbpl7 plekha8

Further genes annotated to more specific terms (24):
- apoa1a (apolipoprotein A1a)
- apoa1b (apolipoprotein A1b)
- apoba (apolipoprotein Ba)
- apobb.1 (apolipoprotein Bb, tandem duplicate 1)
- apobb.2 (apolipoprotein Bb, tandem duplicate 2)
- apoeb (apolipoprotein Eb)
- cert1a (ceramide transporter 1a)
- pitpnab (phosphatidylinositol transfer protein, alpha b)
- pitpnb (phosphatidylinositol transfer protein, beta)
- pitpnc1a (phosphatidylinositol transfer protein cytoplasmic 1a)
- pitpnc1b (phosphatidylinositol transfer protein cytoplasmic 1b)
- pitpnm2 (phosphatidylinositol transfer protein, membrane-associated 2)
- pitpnm3 (PITPNM family member 3)
- plekhj1 (pleckstrin homology domain containing J1)
- plrdgb (PITP-less RdgB-like protein)
- prelid3a (PRELI domain containing 3A)
- star (steroidogenic acute regulatory protein)
- star2 (steroidogenic acute regulatory protein 2)
- stard3 (StAR related lipid transfer domain containing 3)
- tnfaip8l3 (tumor necrosis factor, alpha-induced protein 8-like 3)
- triap1 (TP53 regulated inhibitor of apoptosis 1)
- vps13a (vacuolar protein sorting 13 homolog A)
- vps13c (vacuolar protein sorting 13 homolog C)
- zgc:162608 (zgc:162608)
